SCUBE2 (Homo sapiens): relations recorded in curated interaction databases

SCUBE2 interacts with KDR (BioGRID) [PMID 27834687]; SCUBE1 (HPRD) [PMID 12270931]; SYNPO (IntAct/BioGRID) [PMID 34591612].